# neurotransmitter biosynthetic process

Organism: Homo sapiens
Source: Harmonizome dataset GO Biological Process Annotations 2023
Set type: biological process
Association: gene-biological process associations from curated gene annotations
Measurement: association by literature curation

The chemical reactions and pathways resulting in the formation of any of a group of substances that are released on excitation from the axon terminal of a presynaptic neuron of the central or peripheral nervous system and travel across the synaptic cleft to either excite or inhibit the target cell. (Gene Ontology, GO_0042136)

Genes (12):
- ALDH9A1 (aldehyde dehydrogenase 9 family member A1)
- CHAT (choline O-acetyltransferase)
- DAGLA (diacylglycerol lipase alpha)
- DAGLB (diacylglycerol lipase beta)
- DBH (dopamine beta-hydroxylase)
- GAD1 (glutamate decarboxylase 1)
- MOXD1 (monooxygenase DBH like 1)
- MOXD2P (monooxygenase DBH like 2, pseudogene)
- NOS1 (nitric oxide synthase 1)
- PAH (phenylalanine hydroxylase)
- SLC44A4 (solute carrier family 44 member 4)
- SLC5A7 (solute carrier family 5 member 7)

Link: http://amigo.geneontology.org/amigo/term/GO_0042136
